olfactory cortex (part 1 of 3)
Mus musculus, Alliance of Genome Resources curated wild-type expression

Identifier: EMAPA:17779
Parent terms: part of olfactory lobe
Child terms with annotated genes: olfactory cortex mantle layer (178); olfactory cortex marginal layer (222); olfactory cortex ventricular layer (378); piriform cortex (922); olfactory cortex subventricular zone (2); anterior olfactory nucleus (76); endopiriform nucleus (26); olfactory tract (32); olfactory tubercle (75)
Aspect: anatomical structure
Further genes annotated only to more specific terms: 756

Genes expressed here (1339):
- 9130024F11Rik: (TS22, RNA in situ) PMID:14681479
- Aacs: (TS22, RNA in situ) PMID:14681479
- Aars1 (alanyl-tRNA synthetase 1): (TS22, RNA in situ) PMID:14681479
- Abat: (TS22, RNA in situ) PMID:14681479
- Abca1: (TS22, RNA in situ) PMID:14681479
- Abcb9: (TS22, RNA in situ) PMID:14681479
- Abcc5: (TS22, RNA in situ) PMID:14681479
- Abcc9: (TS22, RNA in situ) PMID:14681479
- Abcd2: (TS22, RNA in situ) PMID:14681479
- Abcf2: (TS22, RNA in situ) PMID:14681479
- Abcg1: (TS22, RNA in situ) PMID:14681479
- Abcg4: (TS22, RNA in situ) PMID:14681479
- Abracl: (TS22, RNA in situ) PMID:14681479
- Acaa1a: (TS22, RNA in situ) PMID:14681479
- Acaa2: (TS22, RNA in situ) PMID:14681479
- Acaca: (TS22, RNA in situ) PMID:14681479
- Acad8: (TS22, RNA in situ) PMID:14681479
- Acad9: (TS22, RNA in situ) PMID:14681479
- Acadl: (TS22, RNA in situ) PMID:14681479
- Acadm: (TS22, RNA in situ) PMID:14681479
- Acadsb: (TS22, RNA in situ) PMID:14681479
- Acadvl: (TS22, RNA in situ) PMID:14681479
- Acat2: (TS22, RNA in situ) PMID:14681479
- Ache: (TS22, RNA in situ) PMID:14681479
- Acly: (TS22, RNA in situ) PMID:14681479
- Aco1 (aconitase 1): (TS22, RNA in situ) PMID:14681479
- Aco2 (aconitase 2, mitochondrial): (TS22, RNA in situ) PMID:14681479
- Acot1: (TS22, RNA in situ) PMID:14681479
- Acot2: (TS22, RNA in situ) PMID:14681479
- Acot3: (TS22, RNA in situ) PMID:14681479
- Acot7: (TS22, RNA in situ) PMID:14681479
- Acox1: (TS22, RNA in situ) PMID:14681479
- Acp1: (TS22, RNA in situ) PMID:14681479
- Acp2: (TS28, RNA in situ) PMID:1506664
- Acsbg1: (TS22, RNA in situ) PMID:14681479
- Acsl1: (TS22, RNA in situ) PMID:14681479
- Acsl3: (TS22, RNA in situ) PMID:14681479
- Acsl4: (TS22, RNA in situ) PMID:14681479
- Acsl6: (TS22, RNA in situ) PMID:14681479
- Acss1: (TS22, RNA in situ) PMID:14681479
- Acss2: (TS22, RNA in situ) PMID:14681479
- Actc1: (TS22, RNA in situ) PMID:14681479
- Actr10: (TS22, RNA in situ) PMID:14681479
- Adam11: (TS28, RNA in situ) PMID:12088751
- Adar (adenosine deaminase, RNA-specific): (TS22, RNA in situ) PMID:14681479
- Adarb2: (TS22, RNA in situ) PMID:14681479
- Adat1: (TS22, RNA in situ) PMID:14681479
- Adcy1: (TS22, RNA in situ) PMID:14681479
- Adcy2: (TS22, RNA in situ) PMID:14681479
- Adcy3: (TS22, RNA in situ) PMID:14681479
- Adcy4: (TS22, RNA in situ) PMID:14681479
- Adcy5: (TS22, RNA in situ) PMID:14681479
- Adcy6: (TS22, RNA in situ) PMID:14681479
- Adcy7: (TS22, RNA in situ) PMID:14681479
- Adcy8: (TS22, RNA in situ) PMID:14681479
- Adcy9: (TS22, RNA in situ) PMID:14681479
- Add2: (TS23, RNA in situ) PMID:21267068
- Adhfe1 (alcohol dehydrogenase, iron containing, 1): (TS22, RNA in situ) PMID:14681479
- Adk: (TS22, RNA in situ) PMID:14681479
- Adsl: (TS22, RNA in situ) PMID:14681479
- Aff2: (TS22, RNA in situ) PMID:14681479
- Aff3: (TS22, RNA in situ) PMID:14681479
- Aff4 (AF4/FMR2 family, member 4): (TS22, RNA in situ) PMID:14681479
- Afmid: (TS22, RNA in situ) PMID:14681479
- Agk: (TS22, RNA in situ) PMID:14681479
- Agpat3: (TS22, RNA in situ) PMID:14681479
- Agpat5 (1-acylglycerol-3-phosphate O-acyltransferase 5): (TS22, RNA in situ) PMID:14681479
- Ahcy: (TS22, RNA in situ) PMID:14681479
- Ahcyl1: (TS22, RNA in situ) PMID:14681479
- Ahcyl2: (TS22, RNA in situ) PMID:14681479
- AI593442: (TS22, RNA in situ) PMID:14681479
- AI606473: (TS22, RNA in situ) PMID:14681479
- Ak2: (TS22, RNA in situ) PMID:14681479
- Ak3: (TS22, RNA in situ) PMID:14681479
- Ak4: (TS22, RNA in situ) PMID:14681479
- Akap8: (TS22, RNA in situ) PMID:14681479
- Akna: (TS22, RNA in situ) PMID:14681479
- Akr1a1: (TS22, RNA in situ) PMID:14681479
- Akr1b1 (aldo-keto reductase family 1 member B): (TS22, RNA in situ) PMID:14681479
- Aldh18a1: (TS22, RNA in situ) PMID:14681479
- Aldh1a3: (TS22, RNA in situ) PMID:14681479
- Aldh1l1: (TS22, RNA in situ) PMID:14681479
- Aldh2: (TS22, RNA in situ) PMID:14681479
- Aldh7a1: (TS22, RNA in situ) PMID:14681479
- Aldoa (aldolase A, fructose-bisphosphate): (TS22, RNA in situ) PMID:14681479
- Aldoc: (TS22, RNA in situ) PMID:14681479
- Alg2: (TS22, RNA in situ) PMID:14681479
- Amd1: (TS22, RNA in situ) PMID:14681479
- Amd2: (TS22, RNA in situ) PMID:14681479
- Amy1: (TS22, RNA in situ) PMID:14681479
- Anapc2: (TS24, RNA in situ) PMID:15226823
- Ano1: (TS22, RNA in situ) PMID:14681479
- Anp32a: (TS22, RNA in situ) PMID:14681479
- Anpep: (TS22, RNA in situ) PMID:14681479
- Ap2b1: (TS22, RNA in situ) PMID:14681479
- Ap2m1: (TS22, RNA in situ) PMID:14681479
- Apba2: (TS22, RNA in situ) PMID:14681479
- Apbb1: (TS22, RNA in situ) PMID:14681479
- Apobec3: (TS22, RNA in situ) PMID:14681479
- Apoe: (TS22, RNA in situ) PMID:14681479
- App: (TS22, RNA in situ) PMID:14681479
- Arf3: (TS22, RNA in situ) PMID:14681479
- Arg2: (TS22, RNA in situ) PMID:14681479
- Arhgap11a: (TS22, RNA in situ) PMID:14681479
- Arhgap5: (TS22, RNA in situ) PMID:14681479
- Arid1a: (TS22, RNA in situ) PMID:14681479
- Arid1b: (TS22, RNA in situ) PMID:14681479
- Art1 (ADP-ribosyltransferase 1): (TS22, RNA in situ) PMID:14681479
- Arx: (TS22, RNA in situ) PMID:14681479
- Asl: (TS22, RNA in situ) PMID:14681479
- Asns: (TS22, RNA in situ) PMID:14681479
- Aspa: (TS22, RNA in situ) PMID:14681479
- Asrgl1: (TS22, RNA in situ) PMID:14681479
- Atf5: (TS22, RNA in situ) PMID:14681479
- Atf6b: (TS22, RNA in situ) PMID:14681479
- Atm: (TS22, RNA in situ) PMID:14681479
- Atp1a2: (TS22, RNA in situ) PMID:14681479
- Atp1a3: (TS22, RNA in situ) PMID:14681479
- Atp1b1 (ATPase, Na+/K+ transporting, beta 1 polypeptide): (TS22, RNA in situ) PMID:14681479
- Atp2b1 (ATPase, Ca++ transporting, plasma membrane 1): (TS22, RNA in situ) PMID:14681479
- Atp2b2: (TS22, RNA in situ) PMID:14681479
- Atp2b3: (TS22, RNA in situ) PMID:14681479
- Atp5f1a: (TS22, RNA in situ) PMID:14681479
- Atp5f1b (ATP synthase F1 subunit beta): (TS22, RNA in situ) PMID:14681479
- Atp5f1c: (TS22, RNA in situ) PMID:14681479
- Atp5f1d: (TS22, RNA in situ) PMID:14681479
- Atp5mc3: (TS22, RNA in situ) PMID:14681479
- Atp5mf: (TS22, RNA in situ) PMID:14681479
- Atp5mg (ATP synthase membrane subunit g): (TS22, RNA in situ) PMID:14681479
- Atp5pb: (TS22, RNA in situ) PMID:14681479
- Atp5pd: (TS22, RNA in situ) PMID:14681479
- Atp5pf: (TS22, RNA in situ) PMID:14681479
- Atp6ap1 (ATPase, H+ transporting, lysosomal accessory protein 1): (TS22, RNA in situ) PMID:14681479
- Atp6v0a1: (TS22, RNA in situ) PMID:14681479
- Atp6v0b: (TS22, RNA in situ) PMID:14681479
- Atp6v0c (ATPase, H+ transporting, lysosomal V0 subunit C): (TS22, RNA in situ) PMID:14681479
- Atp6v0d1: (TS22, RNA in situ) PMID:14681479
- Atp6v0e2: (TS22, RNA in situ) PMID:14681479
- Atp6v1a: (TS22, RNA in situ) PMID:14681479
- Atp6v1b1: (TS22, RNA in situ) PMID:14681479; (TS23, RNA in situ) PMID:21267068
- Atp6v1b2 (ATPase, H+ transporting, lysosomal V1 subunit B2): (TS22, RNA in situ) PMID:14681479
- Atp6v1c1: (TS22, RNA in situ) PMID:14681479
- Atp6v1d: (TS22, RNA in situ) PMID:14681479
- Atp6v1e1: (TS22, RNA in situ) PMID:14681479
- Atp6v1f: (TS22, RNA in situ) PMID:14681479
- Atp6v1g1: (TS22, RNA in situ) PMID:14681479
- Atp6v1g2 (ATPase, H+ transporting, lysosomal V1 subunit G2): (TS22, RNA in situ) PMID:14681479
- Atp6v1h: (TS22, RNA in situ) PMID:14681479
- Atp8a1: (TS22, RNA in situ) PMID:14681479
- Aurkaip1: (TS22, RNA in situ) PMID:14681479
- Aurkb: (TS22, RNA in situ) PMID:14681479
- Auts2: (TS22, RNA in situ) PMID:14681479
- Avp: (TS22, RNA in situ) PMID:14681479
- B3galt2: (TS22, RNA in situ) PMID:14681479
- B3gat1 (beta-1,3-glucuronyltransferase 1): (TS22, RNA in situ) PMID:14681479
- B3gat2: (TS22, RNA in situ) PMID:14681479
- B3gat3: (TS22, RNA in situ) PMID:14681479
- B3gnt3: (TS22, RNA in situ) PMID:14681479
- B4galnt1: (TS22, RNA in situ) PMID:14681479
- B4galt2: (TS22, RNA in situ) PMID:14681479
- B4galt3: (TS22, RNA in situ) PMID:14681479
- B4galt6: (TS22, RNA in situ) PMID:14681479
- B4gat1: (TS22, RNA in situ) PMID:14681479
- Bach1: (TS22, RNA in situ) PMID:14681479
- Bambi: (TS22, RNA in situ) PMID:14681479
- Barhl2: (TS22, RNA in situ) PMID:14681479
- Bcan: (TS22, RNA in situ) PMID:14681479
- Bcat1: (TS22, RNA in situ) PMID:14681479
- Bcat2: (TS22, RNA in situ) PMID:14681479
- Bckdhb: (TS22, RNA in situ) PMID:14681479
- Bcl11a: (TS28, RNA in situ) PMID:15465497
- Bcl11b: (TS28, RNA in situ) PMID:15465497
- Bco1: (TS22, RNA in situ) PMID:14681479
- Bdh1: (TS22, RNA in situ) PMID:14681479
- Bdnf: (TS22, RNA in situ) PMID:14681479
- Bdp1: (TS22, RNA in situ) PMID:14681479
- Bhlhe22: (TS22, RNA in situ) PMID:14681479
- Bicral: (TS22, RNA in situ) PMID:14681479
- Birc5: (TS22, RNA in situ) PMID:14681479
- Bmi1: (TS22, RNA in situ) PMID:14681479
- Bmp4: (TS22, RNA in situ) PMID:14681479
- Bmpr1a: (TS22, RNA in situ) PMID:14681479
- Bnip3l: (TS22, RNA in situ) PMID:14681479
- Brca1: (TS22, RNA in situ) PMID:14681479
- Brwd1: (TS22, RNA in situ) PMID:14681479
- Btf3: (TS22, RNA in situ) PMID:14681479
- Btf3l4: (TS22, RNA in situ) PMID:14681479
- Btg3: (TS22, RNA in situ) PMID:14681479
- Bub1: (TS22, RNA in situ) PMID:14681479
- Bub1b: (TS22, RNA in situ) PMID:14681479
- Ca10: (TS22, RNA in situ) PMID:14681479
- Ca11: (TS22, RNA in situ) PMID:14681479
- Ca12 (carbonic anhydrase 12): (TS22, RNA in situ) PMID:14681479
- Ca15: (TS22, RNA in situ) PMID:14681479
- Ca2: (TS22, RNA in situ) PMID:14681479
- Ca8: (TS22, RNA in situ) PMID:14681479
- Cad: (TS22, RNA in situ) PMID:14681479
- Cadps2: (TS24, immunohistochemistry) PMID:16506193
- Calb1: (TS22, RNA in situ) PMID:14681479
- Calb2: (TS21, immunohistochemistry) PMID:9742149; (TS22, RNA in situ) PMID:14681479
- Calcb: (TS22, RNA in situ) PMID:14681479
- Calm1: (TS22, RNA in situ) PMID:14681479
- Calm2 (calmodulin 2): (TS22, RNA in situ) PMID:14681479
- Calm3: (TS22, RNA in situ) PMID:14681479
- Camk2g: (TS22, RNA in situ) PMID:14681479
- Carns1: (TS22, RNA in situ) PMID:14681479
- Cars1: (TS22, RNA in situ) PMID:14681479
- Cask: (TS22, RNA in situ) PMID:14681479
- Cat: (TS22, RNA in situ) PMID:14681479
- Cbfa2t2: (TS22, RNA in situ) PMID:14681479
- Cbfb: (TS22, RNA in situ) PMID:14681479
- Cbr1: (TS22, RNA in situ) PMID:14681479
- Cbx1: (TS22, RNA in situ) PMID:14681479
- Cbx5: (TS22, RNA in situ) PMID:14681479
- Cck: (TS22, RNA in situ) PMID:14681479
- Ccna2: (TS22, RNA in situ) PMID:14681479
- Ccnd2: (TS22, RNA in situ) PMID:14681479
- Ccnl2: (TS22, RNA in situ) PMID:14681479
- Cd38: (TS22, RNA in situ) PMID:14681479
- Cd81: (TS22, RNA in situ) PMID:14681479
- Cdc14a: (TS22, RNA in situ) PMID:14681479
- Cdca5: (TS22, RNA in situ) PMID:14681479
- Cdca7: (TS22, RNA in situ) PMID:14681479
- Cdh10: (TS22, RNA in situ) PMID:14681479; (TS25, RNA in situ) PMID:21862448
- Cdh11: (TS24, RNA in situ) PMID:8853994; (TS22, RNA in situ) PMID:14681479
- Cdh13: (TS22, RNA in situ) PMID:14681479
- Cdh18: (TS22, RNA in situ) PMID:21862448
- Cdh2: (TS22, RNA in situ) PMID:14681479
- Cdh20 (cadherin 20): (TS22, RNA in situ) PMID:14681479
- Cdh3: (TS22, RNA in situ) PMID:14681479
- Cdh4: (TS22, RNA in situ) PMID:14681479
- Cdh5: (TS22, RNA in situ) PMID:14681479
- Cdh6: (TS22, RNA in situ) PMID:14681479
- Cdh8: (TS22, RNA in situ) PMID:14681479
- Cdh9: (TS22, RNA in situ) PMID:14681479
- Cdipt: (TS22, RNA in situ) PMID:14681479
- Cdk1: (TS22, RNA in situ) PMID:14681479
- Cdk11b: (TS22, RNA in situ) PMID:14681479
- Cdk14: (TS22, RNA in situ) PMID:14681479
- Cdk2: (TS22, RNA in situ) PMID:14681479
- Cdk4: (TS22, RNA in situ) PMID:14681479
- Cdk5: (TS22, RNA in situ) PMID:14681479
- Cdk5r1: (TS22, RNA in situ) PMID:14681479
- Cdkn1a: (TS22, RNA in situ) PMID:14681479
- Cdkn1c: (TS22, RNA in situ) PMID:14681479
- Cdkn2c: (TS22, RNA in situ) PMID:14681479
- Cdo1: (TS22, RNA in situ) PMID:14681479
- Cemip2: (TS22, RNA in situ) PMID:14681479
- Cer1: (TS22, RNA in situ) PMID:14681479
- Cerk: (TS22, RNA in situ) PMID:14681479
- Cert1 (ceramide transporter 1): (TS22, RNA in situ) PMID:14681479
- Ces2g: (TS22, RNA in situ) PMID:14681479
- Cfap410: (TS22, RNA in situ) PMID:14681479
- Chaf1b: (TS22, RNA in situ) PMID:14681479
- Chd2: (TS22, RNA in situ) PMID:14681479
- Chdh (choline dehydrogenase): (TS22, RNA in situ) PMID:14681479
- Chkb: (TS22, RNA in situ) PMID:14681479
- Chodl: (TS22, RNA in situ) PMID:14681479
- Chrd: (TS22, RNA in situ) PMID:14681479
- Chrm3: (TS22, RNA in situ) PMID:14681479
- Chrm4: (TS22, RNA in situ) PMID:14681479
- Chrna4: (TS22, RNA in situ) PMID:14681479
- Chrnb2: (TS22, RNA in situ) PMID:14681479
- Chrnb4: (TS22, RNA in situ) PMID:14681479
- Chst1: (TS22, RNA in situ) PMID:14681479
- Chst15: (TS22, RNA in situ) PMID:14681479
- Chst2: (TS22, RNA in situ) PMID:14681479
- Cited2: (TS22, RNA in situ) PMID:14681479
- Ckb: (TS22, RNA in situ) PMID:14681479
- Ckm: (TS22, RNA in situ) PMID:14681479
- Ckmt1: (TS22, RNA in situ) PMID:14681479
- Clu: (TS22, RNA in situ) PMID:14681479
- Clybl: (TS22, RNA in situ) PMID:14681479
- Cmas: (TS22, RNA in situ) PMID:14681479
- Cmpk1: (TS22, RNA in situ) PMID:14681479
- Cnih1: (TS22, RNA in situ) PMID:14681479
- Cnih2: (TS22, RNA in situ) PMID:14681479
- Cnih3 (cornichon family AMPA receptor auxiliary protein 3): (TS22, RNA in situ) PMID:14681479
- Cnot1: (TS22, RNA in situ) PMID:14681479
- Cnot6: (TS22, RNA in situ) PMID:14681479
- Cnr1: (TS22, RNA in situ) PMID:14681479
- Cntn1: (TS22, RNA in situ) PMID:14681479
- Cntn2: (TS23, immunohistochemistry) PMID:8089271
- Cntn3: (TS22, RNA in situ) PMID:14681479
- Col18a1: (TS22, RNA in situ) PMID:14681479
- Col4a1: (TS22, RNA in situ) PMID:14681479
- Col6a1: (TS22, RNA in situ) PMID:14681479
- Comt: (TS22, RNA in situ) PMID:14681479
- Copg1: (TS22, RNA in situ) PMID:14681479
- Cops2: (TS22, RNA in situ) PMID:14681479
- Cox10: (TS22, RNA in situ) PMID:14681479
- Cox4i2: (TS22, RNA in situ) PMID:14681479
- Cox5a: (TS22, RNA in situ) PMID:14681479
- Cox5b: (TS22, RNA in situ) PMID:14681479
- Cox5b-ps: (TS22, RNA in situ) PMID:14681479
- Cox6a1: (TS22, RNA in situ) PMID:14681479
- Cox6b1: (TS22, RNA in situ) PMID:14681479
- Cox6b2: (TS22, RNA in situ) PMID:14681479
- Cox6c: (TS22, RNA in situ) PMID:14681479
- Cox7a2l: (TS22, RNA in situ) PMID:14681479
- Cox7b: (TS22, RNA in situ) PMID:14681479
- Cox7c: (TS22, RNA in situ) PMID:14681479
- Coxfa4 (cytochrome c oxidase associated subunit FA4): (TS22, RNA in situ) PMID:14681479
- Cpd: (TS22, RNA in situ) PMID:14681479
- Cpe: (TS22, RNA in situ) PMID:14681479
- Cpt1a: (TS22, RNA in situ) PMID:14681479
- Cpt1c: (TS22, RNA in situ) PMID:14681479
- Cpxm1 (carboxypeptidase X, M14 family member 1): (TS22, RNA in situ) PMID:14681479
- Cpz: (TS22, RNA in situ) PMID:14681479
- Crat (carnitine acetyltransferase): (TS22, RNA in situ) PMID:14681479
- Crebzf: (TS22, RNA in situ) PMID:14681479
- Crls1: (TS22, RNA in situ) PMID:14681479
- Cry2: (TS22, RNA in situ) PMID:14681479
- Cryzl1: (TS22, RNA in situ) PMID:14681479
- Cs: (TS22, RNA in situ) PMID:14681479
- Csgalnact1 (chondroitin sulfate N-acetylgalactosaminyltransferase 1): (TS22, RNA in situ) PMID:14681479
- Csl: (TS22, RNA in situ) PMID:14681479
- Csnk1e: (TS22, RNA in situ) PMID:14681479
- Csnk2a1: (TS22, RNA in situ) PMID:14681479
- Csnk2a2: (TS22, RNA in situ) PMID:14681479
- Csrp1: (TS22, RNA in situ) PMID:14681479
- Ctcfl: (TS22, RNA in situ) PMID:14681479
- Ctnna1: (TS22, RNA in situ) PMID:14681479
- Ctnna2: (TS22, RNA in situ) PMID:14681479
- Ctnnb1 (catenin beta 1): (TS22, RNA in situ) PMID:14681479
- Ctps1: (TS22, RNA in situ) PMID:14681479
- Ctps2: (TS22, RNA in situ) PMID:14681479
- Cux1: (TS22, RNA in situ) PMID:14681479
- Cxcl12: (TS22, RNA in situ) PMID:14681479
- Cyc1: (TS22, RNA in situ) PMID:14681479
- Cyp2j6: (TS22, RNA in situ) PMID:14681479
- Cyp2j9 (cytochrome P450, family 2, subfamily j, polypeptide 9): (TS22, RNA in situ) PMID:14681479
- Cyp4f13: (TS22, RNA in situ) PMID:14681479
- Cyp51: (TS22, RNA in situ) PMID:14681479
- Dab1: (TS22, RNA in situ) PMID:14681479
- Dars1: (TS22, RNA in situ) PMID:14681479
- Dars2: (TS22, RNA in situ) PMID:14681479
- Dazap1: (TS22, RNA in situ) PMID:14681479
- Dck: (TS22, RNA in situ) PMID:14681479
- Dclk2: (TS22, RNA in situ) PMID:14681479
- Ddah1: (TS22, RNA in situ) PMID:14681479
- Ddah2: (TS22, RNA in situ) PMID:14681479
- Ddost: (TS22, RNA in situ) PMID:14681479
- Ddx5: (TS22, RNA in situ) PMID:14681479
- Dgat2: (TS22, RNA in situ) PMID:14681479
- Dgkb: (TS22, RNA in situ) PMID:14681479
- Dgkg (diacylglycerol kinase, gamma): (TS22, RNA in situ) PMID:14681479
- Dgkz: (TS22, RNA in situ) PMID:14681479
- Dhcr24: (TS22, RNA in situ) PMID:14681479
- Dhfr: (TS22, RNA in situ) PMID:14681479
- Dkk1: (TS22, RNA in situ) PMID:14681479
- Dkk4 (dickkopf WNT signaling pathway inhibitor 4): (TS22, RNA in situ) PMID:14681479
- Dlat (dihydrolipoamide S-acetyltransferase): (TS22, RNA in situ) PMID:14681479
- Dld: (TS22, RNA in situ) PMID:14681479
- Dlk1: (TS22, RNA in situ) PMID:14681479
- Dll1: (TS22, RNA in situ) PMID:14681479
- Dlst: (TS22, RNA in situ) PMID:14681479
- Dlx1 (distal-less homeobox 1): (TS22, RNA in situ) PMID:14681479
- Dlx2: (TS22, RNA in situ) PMID:14681479
- Dlx3: (TS22, RNA in situ) PMID:14681479
- Dlx5: (TS22, RNA in situ) PMID:14681479
- Dlx6: (TS22, RNA in situ) PMID:14681479
- Dmrt2: (TS26, RNA in situ) PMID:41630050
- Dmrta2: (TS22, RNA in situ) PMID:14681479
- Dmrtb1 (DMRT-like family B with proline-rich C-terminal, 1): (TS26, RNA in situ) PMID:41630050
- Dnajb9: (TS22, RNA in situ) PMID:14681479
- Dnajc16: (TS22, RNA in situ) PMID:14681479
- Dnmt1: (TS22, RNA in situ) PMID:14681479
- Dnmt3l: (TS22, RNA in situ) PMID:14681479
- Dpf1 (double PHD fingers 1): (TS22, RNA in situ) PMID:14681479
- Dpf2: (TS22, RNA in situ) PMID:14681479
- Dpyd: (TS22, RNA in situ) PMID:14681479
- Dpysl2: (TS22, RNA in situ) PMID:14681479
- Dpysl3: (TS22, RNA in situ) PMID:14681479
- Dpysl4: (TS22, RNA in situ) PMID:14681479
- Drd1: (TS22, RNA in situ) PMID:14681479
- Drg1: (TS22, RNA in situ) PMID:14681479
- Dstyk: (TS28, RNA in situ) PMID:17123648
- Dtd1: (TS22, RNA in situ) PMID:14681479
- Dtx1: (TS22, RNA in situ) PMID:14681479
- Dtymk (deoxythymidylate kinase): (TS22, RNA in situ) PMID:14681479
- Dusp1: (TS22, RNA in situ) PMID:14681479
- Dusp10: (TS22, RNA in situ) PMID:14681479
- Dusp14: (TS22, RNA in situ) PMID:14681479
- Dusp16: (TS22, RNA in situ) PMID:14681479
- Dusp7: (TS22, RNA in situ) PMID:14681479
- Dusp9: (TS22, RNA in situ) PMID:14681479
- E2f3 (E2F transcription factor 3): (TS22, RNA in situ) PMID:14681479
- E2f4: (TS22, RNA in situ) PMID:14681479
- E2f6 (E2F transcription factor 6): (TS22, RNA in situ) PMID:14681479
- E4f1: (TS22, RNA in situ) PMID:14681479
- Ebf1: (TS22, RNA in situ) PMID:14681479
- Echdc2 (enoyl Coenzyme A hydratase domain containing 2): (TS22, RNA in situ) PMID:14681479
- Echs1: (TS22, RNA in situ) PMID:14681479
- Efna1: (TS22, RNA in situ) PMID:14681479
- Efna2: (TS22, RNA in situ) PMID:14681479
- Efna3: (TS22, RNA in situ) PMID:14681479
- Efna5: (TS27, immunohistochemistry) PMID:20738842; (TS22, RNA in situ) PMID:14681479; 2 more
- Efnb1 (ephrin B1): (TS22, RNA in situ) PMID:14681479
- Efnb3: (TS22, RNA in situ) PMID:14681479
- Ehhadh: (TS22, RNA in situ) PMID:14681479
- Ehmt2: (TS22, RNA in situ) PMID:14681479
- Elf2: (TS22, RNA in situ) PMID:14681479
- Elk1: (TS22, RNA in situ) PMID:14681479
- Elk3: (TS22, RNA in situ) PMID:14681479
- Elovl2: (TS22, RNA in situ) PMID:14681479
- Elovl5: (TS22, RNA in situ) PMID:14681479
- Elovl6: (TS22, RNA in situ) PMID:14681479
- Enc1: (TS22, RNA in situ) PMID:14681479
- Eno1: (TS22, RNA in situ) PMID:14681479
- Eno2: (TS22, RNA in situ) PMID:14681479
- Eno3: (TS22, RNA in situ) PMID:14681479
- Enpp2: (TS22, RNA in situ) PMID:14681479
- Entpd3: (TS22, RNA in situ) PMID:14681479
- Entpd4: (TS22, RNA in situ) PMID:14681479
- Entpd6: (TS22, RNA in situ) PMID:14681479
- Eomes: (TS22, RNA in situ) PMID:10407135; (TS22, RNA in situ) PMID:14681479
- Epcip: (TS22, RNA in situ) PMID:14681479
- Epha3: (TS21, immunohistochemistry) PMID:15892098; (TS22, immunohistochemistry) PMID:15892098; 3 more
- Epha4: (TS22, RNA in situ) PMID:14681479
- Epha5 (Eph receptor A5): (TS25, RNA in situ) PMID:9221918; (TS28, knock-in reporter) PMID:19326470
- Epha7: (TS27, immunohistochemistry) PMID:10640695; (TS22, RNA in situ) PMID:14681479
- Epha8: (TS22, RNA in situ) PMID:14681479
- Ephb2: (TS22, RNA in situ) PMID:14681479
- Ephb6: (TS22, RNA in situ) PMID:14681479
- Eps8l3: (TS22, RNA in situ) PMID:14681479
- Erg: (TS22, RNA in situ) PMID:14681479
- Erh: (TS22, RNA in situ) PMID:14681479
- Esco2: (TS22, RNA in situ) PMID:14681479
- Esr1: (TS22, RNA in situ) PMID:14681479
- Etfa: (TS22, RNA in situ) PMID:14681479
- Ets1: (TS22, RNA in situ) PMID:14681479
- Etv6: (TS22, RNA in situ) PMID:14681479
- Ext1: (TS22, RNA in situ) PMID:14681479
- Extl3: (TS22, RNA in situ) PMID:14681479
- Ezr: (TS22, RNA in situ) PMID:14681479
- Fabp3: (TS22, RNA in situ) PMID:14681479
- Fah: (TS22, RNA in situ) PMID:14681479
- Fam114a2: (TS22, RNA in situ) PMID:14681479
- Fars2: (TS22, RNA in situ) PMID:14681479
- Farsa: (TS22, RNA in situ) PMID:14681479
- Farsb: (TS22, RNA in situ) PMID:14681479
- Fasn: (TS22, RNA in situ) PMID:14681479
- Fdft1: (TS22, RNA in situ) PMID:14681479
- Fdps (farnesyl diphosphate synthetase): (TS22, RNA in situ) PMID:14681479
- Ferd3l: (TS26, RT-PCR) PMID:11472856
- Fgf1: (TS22, RNA in situ) PMID:14681479
- Fgf10: (TS22, RNA in situ) PMID:14681479
- Fgf11: (TS22, RNA in situ) PMID:14681479
- Fgf12: (TS22, RNA in situ) PMID:14681479
- Fgf13: (TS22, RNA in situ) PMID:14681479
- Fgf14: (TS22, RNA in situ) PMID:14681479
- Fgf15: (TS22, RNA in situ) PMID:14681479
- Fgf18: (TS22, RNA in situ) PMID:14681479; (TS22, RNA in situ) PMID:16123981
- Fgf9: (TS22, RNA in situ) PMID:14681479
- Fgfr1: (TS22, RNA in situ) PMID:14681479
